GO term: endocrine system development
Species: Rattus norvegicus
Database: Gene Ontology annotations
Description: Progression of the endocrine system over time, from its formation to a mature structure. The endocrine system is a system of hormones and ductless glands, where the glands release hormones directly into the blood, lymph or other intercellular fluid, and the hormones circulate within the body to affect distant organs. The major glands that make up the human endocrine system are the hypothalamus, pituitary, thyroid, parathryoids, adrenals, pineal body, and the reproductive glands which include the ovaries and testes.
Identifier: GO:0035270
Parent terms: is a system development; is a animal gross anatomical part developmental process
Child terms with annotated genes: pituitary gland development (49); adrenal gland development (42); thyroid gland development (35); endocrine pancreas development (52); parathyroid gland development (8)
Aspect: biological process
Evidence codes: ISO sequence orthology

Genes annotated directly (1):
- Insm1 (INSM transcriptional repressor 1): acts upstream of or within, ISO

Further genes annotated to more specific terms (168):
Map2k1, Hoxd3, Zfp800, Ednra, Hoxb3, Hoxa5, Sall1, Nkx6-2, Tgfbr1, Pitx2, Igf1r, Pbx1, Gli1, Bmp2, Cdk6, Pde3b, Six1, Nr0b1, Cyp11b3, Mir503, Smad4, Duox2, Armc5, Tspo, Cyp1b1,
Onecut2, Ascl1, Dll1, Hipk2, Fdx1, Msx1, Creb1, Mnx1, Pdgfrb, Mapk3, Nr3c1, Sox2, Otp, Tbx19, Vhl, Gli2, Anxa1, Aldh1a3, Rbpj, Tcf7l2, Gip, Cdkn1c, Il6r, Six3, Apoa1,
Wnt11, Kdm1a, Nkx2-5, Mdk, Pax4, Cdh1, Hoxa3, Ly6e, Tg, Mir7-2, Neurod1, Tgfb2, Cited2, Smad2, Smo, Mir503-2, Fgf10, Il6, Sox3, Smad3, Mir541, Bmp4, Pou3f2, Pax6, Wt1,
Slc6a3, Gsx1, Edn1, Hhex, Reg1a, Gipr, Adcyap1, Cyp17a1, Pdx1, Pou1f1, Pdgfra, Ghrh, Ghrhr, Shh, Hnf1b, Hsd3b1, Acvr2a, Drd2, Nf1, Foxi3, Mir7-1, Gata3, Cdh2, Men1, Bak1,
Sox9, Hmga2, Insr, Pax1, Mir214, Raf1, Ier3ip1, Fgf8, Mir375, Fstl3, Srd5a1, Wnt4, Prop1, Gcm2, Acvr2b, Dkk3, Hmga1, Braf, Bmp6, Wnt5a, Nkx2-1, Map2k2, Lhx3, Hesx1, Myt1,
Inhbb, Pcsk1, Rfx3, Gata2, Pdpk1, Ets1, Tubb1, Foxe1, Tbx1, Bmp5, Arid5b, Isl1, Cyp19a1, Mapk1, Pitx1, Eif2ak3, Foxa2, Nog, Stra6, Aldh1a2, Ctns, Dsg2, Clu, Crh, Nkx6-1,
Cga, Hes1, Sox4, Arx, Rfx6, Crkl, Bmpr1a, Pax8, Nkx2-2, Crhr1, Fgf2, Nr5a1, Thra, Gata6, Sidt2, Onecut1, Srf, Pnmt
